Therapeutic Target Database, clinical trial target

Drugs by highest clinical status
Phase 2: SMT-C1100 (regulator (upregulator))

Function: May play a role in anchoring the cytoskeleton to the plasma membrane.
Class: Zinc-finger
Synonyms: Dystrophin-related protein 1; DRP1; DRP-1; DMDL
Gene: UTRN
Target: Utrophin (UTRN)
